Langer-Giedion Syndrome
Homo sapiens, DisGeNET, all sources

UMLS: C0023003
Class: Disease or Syndrome

Score 0.3 or more (3):
- TRPS1 (transcriptional repressor GATA binding 1)
- EXT1 (exostosin glycosyltransferase 1)
- MAPK10 (mitogen-activated protein kinase 10)

Score below 0.1, mostly text-mined (13):
BCL9, LGSN, BMP1, TG, THMA, DCT, GABRA1, GLI3, RANBP2, TRP-AGG2-6, VIM, EJM2, SHFM3
